microRNA set: GO0060179 male mating behavior
Species: Rattus norvegicus
Database: miEAA, miRWalk GO mature

microRNAs (3):
- rno-miR-132-3p
- rno-miR-21-5p
- rno-miR-494-3p
